# XAV939 inhibits tankyrase, stabilizing AXIN

Organism: Homo sapiens
Source: Harmonizome dataset Reactome Pathways 2014
Set type: pathway

Genes (190):
AKT1, AKT2, AMER1, APC, ASH2L, AXIN1, AXIN2, BCL9, BCL9L, BTRC, CAV1, CBY1, CCDC88C, CDC73, CHD8, CREBBP, CSNK1A1, CSNK1E, CSNK1G2, CSNK2A1, CSNK2A2, CSNK2B, CTBP1, CTNNB1, CTNNBIP1,
CUL3, CXXC4, DACT1, DKK1, DKK2, DKK4, DVL1, DVL2, DVL3, EP300, FRAT1, FRAT2, FZD1, FZD2, FZD4, FZD5, FZD6, FZD8, GSK3B, H2AB1, H2AC14, H2AC18, H2AC20, H2AC4, H2AC6,
H2AC7, H2AX, H2AZ1, H2BC1, H2BC11, H2BC12, H2BC12L, H2BC13, H2BC14, H2BC15, H2BC17, H2BC21, H2BC26, H2BC3, H2BC4, H2BC5, H2BC9, H3-3A, H3-4, H3C1, H3C15, H4C1, HDAC1, HECW1, KAT5,
KLHL12, KMT2D, KREMEN1, KREMEN2, LEF1, LEO1, LGR4, LGR5, LGR6, LRP5, LRP6, MEN1, MYC, PIP5K1B, PPP2CA, PPP2CB, PPP2R1A, PPP2R1B, PPP2R5A, PPP2R5B, PPP2R5C, PPP2R5D, PPP2R5E, PSMA1, PSMA2,
PSMA3, PSMA4, PSMA5, PSMA6, PSMA7, PSMA8, PSMB1, PSMB10, PSMB11, PSMB2, PSMB3, PSMB4, PSMB5, PSMB6, PSMB7, PSMB8, PSMB9, PSMC1, PSMC2, PSMC3, PSMC4, PSMC5, PSMC6, PSMD1, PSMD10,
PSMD11, PSMD12, PSMD13, PSMD14, PSMD2, PSMD3, PSMD4, PSMD5, PSMD6, PSMD7, PSMD8, PSMD9, PSME1, PSME2, PSME3, PSME4, PSMF1, PYGO1, PYGO2, RBBP5, RBX1, RNF146, RNF43, RPS27A, RSPO1,
RSPO2, RSPO3, RSPO4, RUVBL1, RYK, SFRP1, SFRP2, SMARCA4, SMURF2, SOST, TCF4, TCF7, TCF7L1, TCF7L2, TERT, TLE1, TLE2, TLE3, TLE4, TNKS, TNKS2, TRRAP, UBA52, UBB, UBC,
USP34, USP8, WIF1, WNT1, WNT3, WNT3A, WNT4, WNT5A, WNT8A, WNT8B, WNT9A, XIAP, XPO1, YWHAZ, ZNRF3

Link: http://www.reactome.org/PathwayBrowser/#/R-HSA-5545619
